Compound: NUCIFERINE
Species: Homo sapiens
Database: Probes & Drugs

Targets (5):
- DRD1 (dopamine receptor D1): biochemical pActivity 6.22; cellular pActivity 4.66
- DRD2 (dopamine receptor D2): biochemical pActivity 6.76; cellular pActivity 6.01
- HTR2A (5-hydroxytryptamine receptor 2A): biochemical pActivity 6.32
- HTR2C (5-hydroxytryptamine receptor 2C): biochemical pActivity 6.88
- HTR7 (5-hydroxytryptamine receptor 7): biochemical pActivity 6.82
